Cell type: Ipcs, Cochlea
Species: Mus musculus
Database: singleCellBase
Papers: Characterization of the development of the Mouse cochlear epithelium at the single cell level
Tissue: Cochlea

Markers, PMID 32404924 (2):
- Emid1 (EMI domain containing 1)
- Npy (neuropeptide Y)
